Organism: Danio rerio
Source: Alliance of Genome Resources disease annotations
Evidence codes: IEA electronic annotation

Associated genes (1):
- lonp1 (lon peptidase 1, mitochondrial): implicated via orthology, IEA based on LONP1 (Hsa)

Disease: CODAS syndrome
A syndrome characterized by developmental delay, and cerebral, ocular, dental, auricular, and skeletal anomalies that has material basis in homozygous or compound heterozygous mutation in LONP1 on 19p13.3.
Identifier: DOID:0111274
Synonyms: cerebral, ocular, dental, auricular, and skeletal anomalies syndrome; cerebral, ocular, dental, auricular, and skeletal syndrome; cerebral, ocular, dental, auricular, skeletal anomalies syndrome; cerebro-oculo-dento-auriculo-skeletal syndrome; LONP1-RELATED CONDITION
Parent terms: is a autosomal recessive disease; is a syndrome; is a osteochondrodysplasia; is a Congenital Hip Dislocation; is a Growth Disorders; is a Eye Abnormalities; is a Craniofacial Abnormalities; is a Tooth Abnormalities
